abnormal centromere detachment from spindle pole body during meiotic chromosome organization
Schizosaccharomyces pombe, PomBase single-locus phenotype annotations

A cellular process phenotype in which centromeres do not detach properly from the spindle pole body (SPB) during the meiotic cell cycle. Normally, centromeres are located at the SPB during mitotic interphase, and upon entering meiosis, telomeres cluster at the SPB, followed by centromere detachment from the SPB.

Identifier: FYPO:0006760
Synonyms: abnormal centromere detachment from SPB during meiotic chromosome organization; abnormal centromere detachment from spindle pole body during meiotic chromosome organisation; abnormal centromere detachment from spindle pole body involved in chromosome organization involved in meiotic cell cycle; abnormal centromere detachment from spindle pole body involved in meiotic chromosome organization; defective centromere detachment from the SPB during karyogamy and meiotic prophase
Parent terms: is a abnormal meiotic chromosome organization

Genes whose perturbation gives this phenotype (4):
- rap1 (telomere-binding protein Rap1): rap1delta (deletion, microscopy) PMID:27611693
- mto1 (gamma tubulin complex linker Mto1): mto1delta (deletion, microscopy) PMID:27611693
- bqt1 (bouquet formation protein Bqt1): bqt1delta (deletion, microscopy) PMID:27611693
- taz1 (telomere length regulator): taz1-deltamyb-sad1 (fusion_or_chimera, Not assayed or wild type, microscopy) PMID:27611693; taz1-deltamyb (partial_amino_acid_deletion, Not assayed or wild type, microscopy) PMID:27611693; taz1delta (deletion, microscopy) PMID:27611693
